# micronucleophagy: absent

Organism: Saccharomyces cerevisiae S288C
Source: Saccharomyces Genome Database phenotype annotations

A form of microautophagy selective for the nucleus that occurs in response to starvation, damage or during a shift in environmental conditions.

Genes whose perturbation gives this phenotype (1):
- SND3 (Snd3p): null, classical genetics, nitrogen-starvation, piecemeal microautophagy of the nucleus (PMN) is completely absent in the nitrogen-starved null muta PMID:33472077

Further genes annotated to more specific terms (5):
- VPS27 (ESCRT-0 subunit protein VPS27)
- VPS36 (ESCRT-II subunit protein VPS36)
- VPS28 (ESCRT-I subunit protein VPS28)
- VPS4 (AAA family ATPase VPS4)
- VPS24 (ESCRT-III subunit protein VPS24)

Child terms with annotated genes: micronucleophagy: absent (sirolimus) (5)
